# uterine endometrium

Organism: Sus scrofa
Source: TISSUES (Jensen lab), knowledge channel; confidence from 1 to 5
Aspect: BrendaTissueOBO

The mucous membrane lining the uterus.

Genes annotated directly (3):
- UABP-2 (uteroferrin associated basic protein-2): confidence 4, UniProtKB-RC
- SAT1 (spermidine/spermine N1-acetyltransferase 1): confidence 4, UniProtKB-RC
- KLF9 (KLF transcription factor 9): confidence 4, UniProtKB-RC

Identifier: BTO:0001422
Parent terms: is a mucosa; part of uterus
